# GO0032099 negative regulation of appetite

Organism: Homo sapiens
Source: miEAA, miRWalk GO mature

microRNAs (7):
- hsa-miR-124-3p
- hsa-miR-141-3p
- hsa-miR-21-5p
- hsa-miR-22-3p
- hsa-miR-519d-3p
- hsa-miR-335-5p
- hsa-miR-10b-5p
